# ketone biosynthetic process

Organism: Homo sapiens
Source: Harmonizome dataset GO Biological Process Annotations 2023
Set type: biological process
Association: gene-biological process associations from curated gene annotations
Measurement: association by literature curation

The chemical reactions and pathways resulting in the formation of ketones, a class of organic compounds that contain the carbonyl group, CO, and in which the carbonyl group is bonded only to carbon atoms. The general formula for a ketone is RCOR, where R and R are alkyl or aryl groups. (Gene Ontology, GO_0042181)

Genes (10):
- AKR1C3 (aldo-keto reductase family 1 member C3)
- CACNA1H (calcium voltage-gated channel subunit alpha1 H)
- CGB3 (chorionic gonadotropin subunit beta 3)
- CYP11B1 (cytochrome P450 family 11 subfamily B member 1)
- CYP11B2 (cytochrome P450 family 11 subfamily B member 2)
- FSHB (follicle stimulating hormone subunit beta)
- HSD17B1 (hydroxysteroid 17-beta dehydrogenase 1)
- SIRT6 (sirtuin 6)
- SRD5A2 (steroid 5 alpha-reductase 2)
- TPI1 (triosephosphate isomerase 1)

Link: http://amigo.geneontology.org/amigo/term/GO_0042181
